Organism: Homo sapiens
Source: ChEA3 tissue library, heart
Content: genes co-expressed with the factor in samples of this tissue

Co-expressed genes (300):
C6orf132, MGC2752, ZDHHC24, HSCB, AC073065.3, RP5-859M6.1, VSIG1, SCD5, MPLKIP, NMT2, SMIM14, MOGAT3, TMEM154, METTL8, RP11-2I17.1, APOBEC3D, CABYR, SLC5A5, CSF2RA, ZNF396, TLCD2, RGS10, BCAS4, SFI1, RP11-804M7.1,
OCIAD2, PRR27, CCL22, TMC1, ADTRP, EXD1, PGM2L1, MITD1, PRR5L, AC016712.1, GNAQ, KCNK6, MYT1L, RP5-961K14.2, BRDT, RP4-701O16.5, SYT5, CACNG8, SMAGP, DMRT1, CDKN2A, TMEM145, KLK2, RP11-346I3.2, AC090154.1,
SMURF2, SPIB, TBC1D8B, CTB-159G17.3, RP11-531F16.3, PSMD10P2, ZPR1, PCDH11X, CLNK, CTD-2192J16.20, LYPD5, GUSBP5, LRRC8E, AC008759.1, NSG1, OLA1P2, AL691477.1, SH2D3A, SLC52A1, PHLDA2, RP11-49K24.6, TTC39B, CCDC81, TIGAR, PDZD7,
NECTIN4-AS1, AC004824.1, AC004824.2, AC007347.1, CDH18, AL354828.2, AC093826.1, PHAX, HERC2P5, PTCHD4, AL645728.1, AKT3, MYL10, FBXW10, RP11-624J6.2, TBC1D30, SWAP70, TM2D2, IGHVII-23-1, HERC2P8, TES, CCNH, IZUMO2, AC074019.2, NFE2L3,
FBXL18, GALNT1, UACA, BASP1, TMEM105, TERB1, CNNM2, ANO10, MTCO1P25, AL132640.1, CDK7, RPS6P20, HSP90AB7P, AC073657.1, PIP5KL1, PWP1, HSH2D, XKR9, LCTL, L1CAM, ZNF485, APBB2, POLR1G, XRRA1, CA5A,
ATP1B3, EEF1A1P25, IDO2, RP5-1198O20.5, IQGAP1, AC005086.2, TLR4, AC131263.1, MTND4P30, BTBD7P1, PRSS23, RP11-648O15.1, DDB2, AC111200.2, RPS27L, CH17-60O17.11, IGHVII-44-2D, PRRG4, RBM22P2, AC073072.1, AL023875.1, SULT1B1, FTLP6, RPL12P16, OR7E94P,
RNF39, TBC1D27P, RP11-15G8.1, LIPH, IGHVII-30-43, AICDA, BCL2L14, FBXO22, GUSBP3, AC008914.1, MAP4K1, HERC4, CPPED1, CFAP54, DOCK8-AS1, FOXL2, LDHBP1, ATP8B3, IL12RB1, WIPF2, DSTNP2, AL353898.1, AC017081.1, AC017081.3, HAP1,
PNLIPP1, CTC-543D15.1, PCDHGA4, RP11-791G16.2, FNDC3B, TXN, PSG8, RP11-1198D22.1, PRLHR, AARD, ASB3, AL365202.1, SLFN12, TNFRSF10C, AC010733.5, AL136097.1, PPP3CA, RPL7P41, CIITA, BLOC1S2, PCDH11Y, ANXA2, RPL18AP3, C15orf40, MRPS17P1,
TMPRSS7, SPATS2L, KLF7, ZNF430, QPCT, GRB10, GGCX, BNIP3P28, GLB1L, KCNG4, MILR1, AC004953.1, ZNF500, CDHR4, C9orf85, EIF2S2, DENND10, CTRC, KCNMB3, SERP1, TM7SF3, IL11, SEMA4F, ZBTB8A, ATG7,
RP11-809N15.3, TBCCD1, COX6B2, LPCAT2, GCC1, INVS, HYPK, RABEPK, TMEM213, RIGI, RP11-927P21.9, RPS2P46, AC107081.1, RBMS2, FGF5, ZNF716, FOXL2NB, RALA, MESD, SYNC, ATG12, PSG5, AF111168.1, RP11-229P13.2, MYEOV,
HINFP, ALG5, AC009060.1, FRG1CP, RP11-438J1.1, RPL23AP82, RP11-583F2.1, RP11-44D5.1, ELOCP33, SYCP3, FUT2, PRAG1, PGPEP1, CCDC27, MMP10, CTD-2547L16.3, RHBG, SERINC2, EML2, EPB41L2, CTB-134H23.3, RPL10AP6, CRX, RP11-382D8.5, SAG,
IGHVII-20-3, DYDC1, ABCC10, ARHGEF35, CDH8, TBX19, C12orf75, TMEM243, CMTM7, INTS10, P2RX5-TAX1BP3, RIPK2, CFHR1, ARHGAP29, MAPK9, AC010287.1, RP11-1113L8.6, ATP6AP2, ZMAT3, GGACT, PTBP3, MAGEA10, RP11-566K19.12, TRIM38, SIGLEC15

Transcription factor: HES2 (hes family bHLH transcription factor 2)
